Organism: Homo sapiens
Source: Enrichr library Azimuth Cell Types 2021
Set type: marker genes of a cell type
Resource: https://azimuth.hubmapconsortium.org/

Genes (10):
- HIPK2 (homeodomain interacting protein kinase 2)
- GNPTAB (N-acetylglucosamine-1-phosphate transferase subunits alpha and beta)
- RGS13 (regulator of G protein signaling 13)
- TPSAB1 (tryptase alpha/beta 1)
- HPGDS (hematopoietic prostaglandin D synthase)
- CPA3 (carboxypeptidase A3)
- KIT (KIT proto-oncogene, receptor tyrosine kinase)
- KIF13B (kinesin family member 13B)
- SLC18A2 (solute carrier family 18 member A2)
- MS4A2 (membrane spanning 4-domains A2)

Gene set: Basophil/Mast 1 CL0000766
